NEK7 (NIMA related kinase 7)
Homo sapiens, KEA3, STRING library

Content: functional partners from STRING

Associated proteins (578):
JARID2, LRRC38, HIF1AN, ATG9A, DVL3, HNRNPH3, FYN, PTPRK, AURKB, MNAT1, PLEKHA8, DYNLL1, UBA3, MAPK10, PSG5, PHB2, B3GALT2, GSDMA, SMC4, NUP62, ATM, NPHP3, FAM163A, MAPK9, MAPKAPK2,
CDK4, SLC2A6, CAMK1, CACNA1E, NPTX2, MARCHF7, BLK, DUSP23, NUP160, HSPA13, SGK3, RASSF9, CAMK4, CDKL1, GABPA, GSG1L, A1BG-AS1, NEK5, CHIA, MAPK13, SRP9, SCYL1, NEDD1, STK26, COLGALT2,
CDC14B, FGFR1, TMTC4, TSNAX, IDH3G, BICC1, RALGPS1, IL18, INVS, RCBTB2, YPEL3, NUP42, RASGRF2, LYPLA1, PRKAA1, RGS3, BUB1B, PSG6, ANKS1B, RGS12, CAMK2A, ZNF648, POGZ, PIM3, UGGT2,
PASK, RASGRP4, IPO4, MAPK14, ENSA, RASGRP3, CDK18, MAP2K4, NUP93, CDK6, HERC1, NTSR1, DDX19B, YPEL1, RGS14, TMBIM6, STK3, HSPA4L, TSSK4, RCC1L, STKLD1, RGS2, NEK9, PAK1, ANXA6,
CAMK1G, SKAP2, RGS4, LIN7C, EML2, SLC9C2, SPAG5, PCMT1, DNAJC2, CCNG1, NUP214, CDK1, CPAP, RCBTB1, AAAS, DVL2, PSKH2, DDAH1, ANKS1A, CNN3, IQCB1, TBC1D31, CLASP1, SMC5, RGS10,
CAPNS2, NSD3, PARPBP, CDC27, CEP192, SMAD4, TTK, FES, TSSK3, DAB2, GSK3B, RABGAP1L, FGFR2, SERGEF, ACY1, CCT8L2, DAPK3, RPS6KB1, RAPGEF1, CNTLN, NUP88, CSK, AASDH, CAMK2D, KANK1,
MEFV, MYLK4, DENND1A, SSRP1, CDK2, CDC14A, SLC2A8, KIF15, CEP170, BAG4, KCNN1, DNAJB4, DAPK2, AKT1, MATN2, NUP50, HASPIN, NLRP3, STK32C, HSPA14, CEP250, NLRC3, RAE1, WWP2, MKNK2,
LRCH2, NUP153, PHKG1, TP53BP2, TP73, NEK11, ZNF383, CDK20, CTBS, TOP2B, HSPA1A, NDC1, PNCK, RET, USO1, LYPLA2, KIF11, FRK, STIL, RGS13, TLR4, SRC, POM121C, NUP188, RGS1,
RGS21, SGK1, MTX2, PLK1, MAP2K1, MEMO1, ZNF197, RASGRF1, NUP210, NEK6, HSPA12A, KIF5B, MORC3, TMED10, AIM2, CHMP2B, PIK3C2A, GTF2E2, MAPKAPK3, RASGRP2, SOS2, NMT1, UBE2D1, CHI3L2, YPEL5,
NLRP12, ANAPC4, DPH3, NFKBIB, SMC6, PHKG2, NUP43, ANKRD45, NCAM2, SEC23A, GCN1, TPR, CKAP5, ITCH, GPR107, PARS2, CDC73, ZBTB41, STK32A, MAPK11, SMC3, NEK3, CCDC40, HYOU1, NUP85,
SLC2A12, LHX2, LRRC45, TEN1-CDK3, ARHGAP33, ANKS3, ATP5MJ, IL1B, STK4, EML3, HSPH1, EGF, ZC3H14, WFS1, SEPTIN10, ZNF214, ANKS6, HCK, CDK15, EMG1, OVGP1, NLRC4, FGFR4, CAMK1D, YPEL2,
BTBD1, CEP55, SYT17, AURKA, RPS6KB2, RCC2, SCRG1, PARP8, PIM2, NEK1, ACOT13, MAPK1, MRPS15, DARS1, BAG5, RANBP2, CDKL4, PYCARD, ZNF398, CHEK1, PDCD6, SASS6, PRKACA, RPS6KC1, FBXO5,
ATG14, NLRP14, NEK8, PDS5B, TINF2, CDC25B, PAK2, BRDT, IFT88, CCNB1, ADAMTS19, CFAP157, SMC1B, STK39, LLGL2, HSPA1B, WDR19, OXSR1, TCP11L2, B3GALT4, TSSK2, ZNF281, CDC5L, CRB3, HSPA4,
NUP205, CDC50A, FZR1, STARD8, CDC25C, NLRP11, CCNG2, FER, PPP1R13B, INCENP, CEP152, STK32B, PAPSS2, MAD2L1, IBTK, PANX1, PAK3, ROCK1, TUFM, COL11A1, PRC1, XKR6, RASGEF1B, CRB2, XPNPEP3,
TPX2, NUP133, MAPK3, CETN1, HSPA9, LHX4, DDX19A, VAV3, COLGALT1, AJUBA, CDK14, TRIP4, MPP1, GABARAPL2, NUP98, SLC2A10, CDCA7, KIF6, EDEM3, MAPKAPK5, RINT1, CCP110, HSPA2, ANTXR1, ZZEF1,
NDC80, MFN2, ETV1, WDR64, MFF, CDKN3, HSPA5, P4HA2, RCC1, GABPB1, CHIT1, STRN, NUP37, PLSCR4, NUP155, SMC1A, RGS8, HSPA8, MAP7D1, BAG3, DENND1B, ANKRD17, TACC3, TSSK6, MCM3AP,
BRCC3, TDP2, PPP2R5C, RALGPS2, NLRP7, B3GNT9, PSKH1, ATR, C6, UBE2O, DLC1, RPL6, MCCD1, SASH1, ERBIN, ZNF19, PKMYT1, TMED9, CAPN13, RIPK3, NEK4, TAF12, PPP1CB, KIF20A, LYN,
FOXN3, TUBB2B, MAPK12, TOP2A, RPS6, HERC2, KIF24, SMC2, FLRT3, NPY2R, AURKC, CASP1, TNKS, TBC1D9, NLRP6, PDS5A, CDKL2, PTPDC1, F13B, YPEL4, CDK17, HTRA2, HECTD4, NEK2, DNAJC1,
TRIM16, HSPA1L, STRN4, PLK5, RCCD1, RPGR, AKT2, NMRK1, MAP2K5, STK17A, SLC2A13, BCKDHA, MAP3K8, NSD2, ALS2, MAPK8, MARCHF10, CROCC, NIM1K, NUP35, CDC25A, AKT3, KIFC1, SUPT16H, STMP1,
STK11, CDK3, SOS1, CCNA2, KRT72, HSPA12B, PRKAR1A, NAIF1, CDK5RAP2, PRKAA2, NUP54, VAV2, PRKACB, P4HB, FRRS1L, PTGS2, HSPA6, CC2D1A, PRKACG, NEK10, MAP2K2, ANKRD50, DTX4, MOS, GOLM2,
BTBD3, CTR9, EML4, WDR35, STK17B, LHX9, ESPL1, NUP107, KCNN3, EEA1, CRADD, RGS18, ANKS4B, LCK, SRI, MYO16, WDR31, STK33, PSMB7, BICD2, PIM1, PKDREJ, NIN, ARHGAP21, PRDX3,
FMN2, SFRP4, CRB1, TERF1, SGK2, USP6, SAMSN1, ATP6V1G3, TSSK1B, TNF, IRAK4, PCNT, PDIK1L, RASGRP1, RXRG, KIF14, SMOC2, FIBP, DVL1, KCNN2, NR1D2, DHX9, NLRP1, NUMA1, UGGT1,
UPK1A, BUB1, NTSR2, STRN3, ZW10, CSN2, CEP135, AKAP14, ZNF556, CAMK2G, RTN4RL2, CDK16, ZNF425, CDC20, POM121, TBCE, TRIP12, GCA, PRKX, FGFR3, GSDMD, CAPNS1, MARK4, CHCHD3, RACK1,
PEF1, ZNF527, PSG7
